Organism: Homo sapiens
Source: DisGeNET, all sources
Class: Neoplastic Process

Score 0.3 or more (33):
- CDKN2A (cyclin dependent kinase inhibitor 2A)
- ALK (ALK receptor tyrosine kinase)
- CDK4 (cyclin dependent kinase 4)
- CYP2C9 (cytochrome P450 family 2 subfamily C member 9)
- HRAS (HRas proto-oncogene, GTPase)
- IL2 (interleukin 2)
- VEGFA (vascular endothelial growth factor A)
- EML4 (EMAP like 4)
- CCND1 (cyclin D1)
- DAPK1 (death associated protein kinase 1)
- ITGB2 (integrin subunit beta 2)
- MGMT (O-6-methylguanine-DNA methyltransferase)
- PCNA (proliferating cell nuclear antigen)
- PON1 (paraoxonase 1)
- PTCH1 (patched 1)
- RELA (RELA proto-oncogene, NF-kB subunit)
- S100B (S100 calcium binding protein B)
- SMO (smoothened, frizzled class receptor)
- SOD2 (superoxide dismutase 2)
- SOX2 (SRY-box transcription factor 2)
- SPP1 (secreted phosphoprotein 1)
- TGFBR2 (transforming growth factor beta receptor 2)
- TGM2 (transglutaminase 2)
- IQGAP1 (IQ motif containing GTPase activating protein 1)
- YAP1 (Yes1 associated transcriptional regulator)
- IQGAP2 (IQ motif containing GTPase activating protein 2)
- SIRT1 (sirtuin 1)
- FJX1 (four-jointed box kinase 1)
- DLL1 (delta like canonical Notch ligand 1)
- DTX2 (deltex E3 ubiquitin ligase 2)
- AMOT (angiomotin)
- HES5 (hes family bHLH transcription factor 5)
- NRARP (NOTCH regulated ankyrin repeat protein)

Score 0.1 to 0.3 (1):
- TP53 (tumor protein p53)

Score below 0.1, mostly text-mined (123):
EGFR MMP9 BCL2 BRAF CTNNB1 ERBB2 F3 IGF2 LEP PIK3CA PIK3CB PIK3CD PIK3CG PRL PROM1 MELK TSPAN2 NDC1 ADM AKT1 ALAD ALB ARSA BCL2A1 CEACAM1
BRCA1 CASP3 CDK1 CDK5 COX8A CSPG4 CTSB CYP1B1 CYP2C19 DCR DIAPH2 DNMT1 ESR1 ESRRB EFEMP1 FOXM1 GLI1 GSTP1 H2AX HGF HLA-A HMGB1 HMMR IDH1 IFNG
IGFBP7 CXCL8 LEPR LIF MDK MDM4 MMP2 MOS ABCC1 MSH3 MYB MYC MYCN NDUFAB1 NF2 NOTCH1 NPY OAS1 P4HA1 PDCD1 PDGFRA ABCB1 PLAUR PLG POLD1
PPARA MAPK8 MAPK9 KLK6 PTEN PTGS2 RPS6KB1 SRL CCL2 ST6GAL1 ST3GAL3 SMARCB1 STAR TRBV20OR9-2 TERC TERT TFPI TGFB1 NKX2-1 TLR2 TTF1 TYR WEE1 TFPI2 CRLF1
SRSF11 ABCG2 GDF15 MED12 SPRY2 PRMT5 TBC1D9 DICER1 KCTD2 TSPAN12 CD274 DCDC2 CPAT1 AZIN2 TRIM59 GADL1 MIR10B MIR18A MIR21 MIR494 ESRG MIR1301 H3P10

Disease: Neoplasms, Intracranial
UMLS: C1527390
